Organism: Caenorhabditis elegans
Source: Gene Ontology annotations
Aspect: cellular component
Evidence codes: IBA biological aspect of ancestor

Genes annotated directly (2):
- csa-1 (WD_REPEATS_REGION domain-containing protein): part of, IBA
- M18.6 (CULT domain-containing protein): part of, IBA

GO term: Cul4A-RING E3 ubiquitin ligase complex
A ubiquitin ligase complex in which a cullin from the Cul4A subfamily and a RING domain protein form the catalytic core; substrate specificity is conferred by an adaptor protein.
Identifier: GO:0031464
Synonyms: CDL4 complex; CRL4 complex; cullin-RING ligase 4A; DCX complex
Parent terms: is a Cul4-RING E3 ubiquitin ligase complex
